Set: HT55
Species: Homo sapiens
Database: Harmonizome dataset CCLE Cell Line Gene Mutation Profiles
Set type: cell line
Association: gene-cell line associations by mutation of gene in cell line
Measurement: gene mutation by hybrid capture sequencing

Genes (155):
PAPPA, PLCG1, NAV3, SERPINB4, NEK3, MAPK8, NTRK3, WNK2, MAML3, MTUS2, SNX19, MAP3K14, ADAM12, PTK2B, TTK, PHOX2B, EIF2AK3, BRAF, CLTCL1, MAP3K1, TRPM6, PKMYT1, CASK, LRGUK, LRP1,
PTK6, WDHD1, MSH3, NCOA3, TRPS1, FIP1L1, WIF1, COX6C, TNNI3K, HNRNPA2B1, AKAP9, LRRC7, HDLBP, MYH11, CTNNB1, INHBA, ADAM28, RAD21, PDGFRB, FBN2, NF1, BUB1, DRD2, PAK3, HECW1,
RPS6KA5, FN1, DOCK3, TAF1L, BCL6, AURKA, ERCC6, EPHA3, SET, HSP90B1, TNFRSF1B, MAP3K13, SKP2, TOP1, TRIM33, CHD1, ADGRB3, LGR5, MELK, PMS1, ADGRG4, KMT2C, FASN, TTN, CNTN6,
ATIC, TET1, AKAP12, MAF, ALPK2, KAT7, RPS6KA2, GLI3, MSN, CARD10, PEX5L, NR4A3, TRIM42, PDE4DIP, MYO3B, CSNK1A1L, ILK, LRP1B, F8, CDK16, PIK3CD, GPR119, HIF1A, STK39, MKNK1,
LMTK2, ITGAV, CTTN, TNFSF10, CLTC, CDC5L, SKIL, ADAM17, SULF1, NLRP3, FLNA, CTNNA2, ROS1, FLI1, TCERG1L, VEGFC, TP63, ANAPC5, FBXW7, BRSK2, PRKD3, CTBP2, PCDH15, CARD11, JAK1,
ATRX, MAML2, ITGB4, PRKDC, GLG1, CAMK2G, MN1, PAK2, DAPK1, RECQL4, GUCY2C, NR1H2, ACVRL1, ARHGEF12, GRIA3, APC, HCK, ABCA3, VRK2, CDC42BPA, IRS1, ADAMTS18, RIMS2, NCAM1, EIF2AK1,
TAOK2, AXIN2, NPR1, ARHGEF10, SERPINA12
